Gene set: protein kinase inhibitor activity
Species: Homo sapiens
Database: Harmonizome dataset GO Molecular Function Annotations 2025
Description: Stops, prevents or reduces the activity of a protein kinase, an enzyme which phosphorylates a protein. (Gene Ontology, GO_0004860)
Link: http://amigo.geneontology.org/amigo/term/GO:0004860
Set type: molecular function
Association: gene-molecular function associations from curated gene annotations
Measurement: association by literature curation

Genes (59):
CAV1, TAOK3, SPRED2, DUS2, PTPRC, MAPK8IP1, AKT1, ANKLE2, PRKCH, PARVA, PPP1R1B, DUSP19, DUSP22, YWHAB, ITPRIP, INKA1, GMFB, SPRY2, QARS1, CEP43, SNCA, DEPTOR, GSKIP, SH3BP5L, CDKN1C,
DHDDS, MBIP, AKT1S1, PREX2, LILRB4, RPTOR, CDPF1, CIB1, SPRED1, SOCS3, SH3BP5, CDKN1B, NPM1, PYDC1, ATAD3A, PAK1IP1, HEXIM1, HSPA5, SOCS1, DNAJC3, MACROH2A1, TRIB1, RACK1, PRKRIP1, NCK1,
HTRA2, PREX1, TESK1, GMFG, PPEF2, INKA2, SMCR8, IBTK, SPRY4
